impaired blood coagulation
Mus musculus, Mouse Genome Informatics, Mammalian Phenotype annotations of single-gene genotypes

impaired ability of the blood to clot

Identifier: MP:0020215
Parent terms: is a abnormal blood coagulation

Genes whose perturbation gives this phenotype (5):
- Etv6 (ets variant 6): Etv6<em3Knic>/Etv6<+> PMID:37522715
- F2 (coagulation factor II): F2<tm1Sjd>/F2<tm1Sjd> PMID:9636195
- Fga (fibrinogen alpha chain): Fga<tm1Jld>/Fga<tm1Jld> PMID:7649481
- Unc13d (unc-13 homolog D): Unc13d<tm1(KOMP)Vlcg>/Unc13d<tm1(KOMP)Vlcg> PMID:23659589
- Vwf (Von Willebrand factor): Vwf<tm1.1Diac>/Vwf<tm1.1Diac> PMID:25293780; Vwf<tm2.1Diac>/Vwf<tm2.1Diac> PMID:25293780; Vwf<tm3.1(VWF)Diac>/Vwf<tm3.1(VWF)Diac> PMID:25293780
